Organism: Homo sapiens
Source: ChEA3 tissue library, adipose
Content: genes co-expressed with the factor in samples of this tissue

Co-expressed genes (300):
PLEKHA3, ZDHHC15, ETFBKMT, ZNF652, RHD, RUNDC1, RBM41, CEP43, ZNF506, ZBTB8B, SFI1, PPIAL4G, ZNF546, KCNMB1, ICA1L, INTS6, ZBTB20, RAD54L2, TRIM38, SAG, ZNF333, KAT7, MIXL1, MYO15A, GDPGP1,
GPR157, C16orf54, KCNJ15, MIR9-1HG, NHLRC2, HACE1, ZNF70, ZNF557, SYCP3, TRIM72, PARD6B, RP11-38O23.4, PRKN, SLC15A1, CCR4, STK31, CNNM2, ZSWIM1, ZNF483, PGBD4, ZNF568, ZNF527, GPATCH2, AFMID, WDR31,
EFCAB11, ZNF268, SLX4IP, DCLRE1C, VRK3, ZNF302, ARHGAP28, CDKL1, FANCD2, RIC3, BTBD9, MS4A10, RP11-44M6.3, PPIL6, TNFRSF13C, ACVR2B, ADNP, MARVELD2, CACNA1A, HDAC9, MARVELD3, SCYL3, ALG14, SPATA17, HINFP,
SYT12, TNRC6B, CD3G, LRRC37A, PATJ, ZNF66, RAD51C, PIAS2, RP11-15G8.1, KCNJ3, CCNB3P1, TIMM50, RP11-44F14.1, STRIP2, DNASE1, MMACHC, ATXN7, TIAL1, KSR2, PCDHB1, FOXP2, DPP6, ZNF200, STAG2, LANCL3,
PDZD7, ZNG1E, SLC30A7, SLC26A4, CDH7, RNASEH2B, MIA2, ZNF284, ADD2, SPECC1, PIGX, ATP6V0A2, BTBD7P1, ZNF100, RBM22P2, EMX2, CELF5, GCNT3, SLC60A2P1, RSRC1, ELAVL3, XKR4, BROX, B3GAT2, LRRC69,
FGF8, SHOX, CYCSP35, RPGRIP1, CD47, TRMT9B, SAMD12, ZNF280B, CTD-2062F14.2, CA14, SUCLG2P4, GBP1P1, MMS22L, BEND2, TTC39C, PPM1N, ZNF836, CFAP157, MYH7B, EFR3B, RBFOX3, ZNF26, RP4-569D19.5, AFG2A, METTL2A,
SLC25A48, SLC18A1, AC091493.1, LCLAT1, BCDIN3D, PAK3, ERCC4, MS4A2, RP1-296G17.3, CEP97, TBC1D7, RP11-43P5.1, NAALADL2, AC012454.4, ARHGAP44, GPR85, RUFY2, RIPPLY3, ZC2HC1C, RP11-484L7.1, SERAC1, ASAP1, RAB12, LIPG, SPATA4,
MIMS1, RP11-217O12.1, FGF18, PCSK6, GPM6A, LLNLF-187D8.1, SDC3, NUDT6, ZNF578, GPR35, ARID3A, KCTD9P1, ZNF492, ADRB1, SLC52A1, RP1-34L19.1, RGS9, PCDHB9, CFAP107, MYO9A, TMEM266, EFNA5, SLITRK5, CDC42SE1, STXBP4,
MYO3B, TMEM239, DR1, CNKSR2, PXMP4, ZNF891, FAM76A, SHISA2, UBTFL9, MOGAT3, FBXO48, HAUS3, RP11-820K3.2, AC000367.1, AICDA, CNR2, GJD2, ZBTB8A, NPFFR1, RPS2P45, NR6A1, HNF1B, MAFF, POU2F3, GPR83,
RP11-628J14.1, SUZ12P1, RPS3AP46, IFT88, GEMIN6, MIR1915HG, FAM234B, PCNX2, DNMT3A, ZBTB25, SLC41A2, KIAA1210, PRRT2, RP11-473P24.2, GSTO2, RP11-147I3.1, U2AF1L4, MKRN9P, RP11-93O17.2, CELF4, FAM110D, RSKR, KCNMB4, HMGN1P14, CPNE5,
RPS6KA5, WNT3, PHIP, RP11-354K4.1, TPH1, MPZL3, WBP2NL, DLGAP1, RPS6KA6, OTUD4P1, ZNF570, TRIM59, MTHFD2P1, MGA, DCUN1D3, CD226, PIGR, GJA1P1, PEAK3, TTLL5, MYOG, FAM74A4, KB-1980E6.2, HDAC1P2, HLA-DQA1,
ZNF414, TAS2R3, RAD52, LCA5L, SCUBE1, SRGAP2B, SENP2, RP11-334E6.2, WDR36, PTCH1, BPNT1, DPF3, ACSF3, LRRC19, SCIN, RBBP5, CDKL5, SULT1A1, TOX4, PRDM1, PDE11A, MEMO1, AKNAD1, NOG, SMIM18

Transcription factor: KIN (Kin17 DNA and RNA binding protein)
